# GO0060444 branching involved in mammary gland duct morphogenesis

Organism: Mus musculus
Source: miEAA, miRWalk GO mature

microRNAs (8):
- mmu-miR-124-3p
- mmu-miR-136-5p
- mmu-miR-137-3p
- mmu-miR-153-3p
- mmu-miR-15a-5p
- mmu-miR-24-3p
- mmu-miR-324-3p
- mmu-miR-363-3p
